Set: MP_DILATED_RENAL_TUBULE
Species: Mus musculus
Database: MSigDB 2026.2.Mm, Mammalian Phenotype Ontology
Description: stretched or widened aperture of the luminal space of one or more of the loops of Henle, proximal convoluted tubules or distal convoluted tubules
Exact source: MP:0002705

Members (105):
a, Actn4, Agt, Alms1, Aprt, Aqp2, Arhgap35, Arhgdia, Arl3, Bag6, Bcl2, Bcl2l11, Bdkrb2, Cd151, Cdh4, Clcnkb, Col4a1, Col4a4, Col4a5, Cplane1, Crb3, Crim1, Cyp24a1, Dchs1, Dcn,
Dzip1l, Ercc1, Fah, Fam20a, Fan1, Fgfr2, G6pc1, Gadd45a, Glis2, Glis3, Gne, Gpc3, Grn, Hells, Hgsnat, Hsd11b2, Hspa5, Ift88, Invs, Kirrel1, Lactb, Lama5, Lgr4, Limk2, Lin7c,
Lrrk2, Ltbp1, Lzts2, Maf, Mitf, Mocos, Mpv17, Mtss1, Myo9a, Nek8, Nfat5, Nfia, Nos3, Nphp1, Nphp3, Nphs1, Nphs2, Pcsk2, Pdss2, Pja2, Pkd1, Pkd2, Pkhd1, Pla2g6, Pmm2,
Prickle1, Ptgs2, Ren1, Ret, Rrm2b, Sall1, Sdc4, Sdccag8, Slc2a9, Slc3a1, Slc4a4, Slc7a7, Slc7a9, Spp1, Sugct, Tfap2b, Tfcp2l1, Tgfb2, Tlr4, Tns1, Tns2, Trpv5, Ttc8, Uox, Vegfa,
Wnt9b, Wt1, Wwtr1, Xdh, Xylt2
